Organism: Caenorhabditis elegans
Source: WormEnrichr library Coexpression Predicted GO Molecular Function 2018
Set type: genes predicted for the term from their co-expression with genes already linked to it

Genes (129):
- wht-2 (ABC transporter domain-containing protein)
- msh-2 (DNA mismatch repair proteins mutS family domain-containing protein)
- sep-1 (Separin homolog sep-1)
- wrn-1 (ATP-dependent helicase wrn-1)
- ani-2 (Anillin-like protein 2)
- skpt-1 (F-box domain-containing protein)
- abi-1 (SH3 domain-containing protein)
- plk-1 (Serine/threonine-protein kinase plk-1)
- rpoa-2 (DNA-directed RNA polymerase I subunit RPA2 homolog)
- gphr-1 (Golgi pH regulator)
- inx-14 (Innexin-14)
- Y48B6A.13 (Diphosphomevalonate decarboxylase)
- ife-5 (Eukaryotic translation initiation factor 4E-5)
- taf-11.3 (Transcription initiation factor TFIID subunit 11)
- mtg-1 (CP-type G domain-containing protein;Mitochondrial GTPase 1)
- swsn-2.2 (SWI/SNF chromatin-remodeling accessory subunit 2)
- eri-1 (3'-5' exonuclease eri-1)
- exo-1 (Exonuclease 1)
- imb-3 (Importin N-terminal domain-containing protein)
- T16G12.6 (Exportin-T)
- clk-2 (Telomere length regulation protein clk-2)
- C47E12.2 (ADP/ATP translocase)
- T12C9.7 (CYCLIN domain-containing protein;Cyclin-like domain-containing protein)
- exo-3 (DNA-(apurinic or apyrimidinic site) endonuclease;exodeoxyribonuclease III)
- ego-1 (RNA-directed RNA polymerase)
- rtel-1 (Regulator of telomere elongation helicase 1 homolog)
- pafo-1 (RNA polymerase II-associated factor 1 homolog)
- tbcd-1 (Tubulin-specific chaperone D)
- H35B03.2 (Ribonuclease P protein subunit p30)
- zipt-7.1 (Zinc transporter zipt-7.1)
- sart-3 (Spliceosome associated factor 3, U4/U6 recycling protein)
- spd-2 (Spindle-defective protein 2)
- gtf-2H4 (General transcription factor IIH subunit 4)
- prmt-1 (Protein arginine N-methyltransferase 1)
- rad-51 (DNA repair protein RAD51 homolog)
- mdt-6 (Mediator of RNA polymerase II transcription subunit 6)
- fib-1 (rRNA 2'-O-methyltransferase fibrillarin)
- sdha-2 (Succinate dehydrogenase)
- pole-1 (DNA polymerase epsilon catalytic subunit)
- him-1 (Structural maintenance of chromosomes protein 1)
- polq-1 (DNA polymerase theta)
- K12D12.5 (RNase H domain-containing protein)
- mes-6 (Polycomb protein mes-6)
- dkc-1 (Putative H/ACA ribonucleoprotein complex subunit 4)
- fbf-2 (Fem-3 mRNA-binding factor 2)
- polh-1 (DNA polymerase eta)
- mtr-4 (mRNA transport homolog 4)
- snpc-1.1 (snRNA-activating protein complex subunit 1)
- rsp-5 (putative splicing factor, arginine/serine-rich 5)
- cdk-11.1 (Cyclin-dependent kinase 11.1)
- orc-1 (Origin recognition complex subunit 1)
- T09F3.5 (RNase H type-1 domain-containing protein)
- pelo-1 (Protein pelota homolog)
- Y49F6B.9 (RBR-type E3 ubiquitin transferase)
- him-6 (RecQ-like DNA helicase blm-1)
- natc-1 (Protein MAK10 homolog)
- hop-1 (Presenilin hop-1)
- mre-11 (Double-strand break repair protein mre-11)
- let-716 (rRNA biogenesis protein RRP5)
- rpb-3 (DNA-directed RNA polymerase RpoA/D/Rpb3-type domain-containing protein)
- glh-2 (ATP-dependent RNA helicase glh-2)
- mut-7 (Exonuclease mut-7)
- such-1 (Suppressor of spindle checkpoint defect 1)
- com-1 (DNA endonuclease activator Ctp1 C-terminal domain-containing protein)
- rrf-3 (RNA-directed RNA polymerase)
- ima-2 (Importin subunit alpha-2)
- dna-2 (DNA replication ATP-dependent helicase/nuclease DNA2)
- snpc-1.2 (SNAPc (Small Nuclear RNA Activating Complex) homolog)
- hira-1 (Protein HIRA;Protein HIRA-like C-terminal domain-containing protein)
- smgl-2 (ATP-dependent RNA helicase DHX34)
- msh-5 (MutS protein homolog 5)
- ythc-2 (putative ATP-dependent RNA helicase spindle-E)
- klp-19 (Kinesin-like protein klp-19)
- trm-1 (tRNA (guanine(26)-N(2))-dimethyltransferase)
- tim-1 (Protein timeless homolog)
- ZK973.1 (S1 motif domain-containing protein)
- elpc-1 (Elongator complex protein 1)
- rad-50 (DNA repair protein rad-50;Zinc-hook domain-containing protein)
- met-2 (Histone-lysine N-methyltransferase met-2)
- F40F8.11 (NADAR domain-containing protein)
- fbf-1 (Fem-3 mRNA-binding factor 1)
- rpac-40 (DNA-directed RNA polymerases I and III subunit RPAC1)
- polk-1 (DNA polymerase kappa)
- npp-16 (Nuclear pore complex protein npp-16)
- fan-1 (Fanconi-associated nuclease;Fanconi-associated nuclease 1 homolog)
- F23H11.2 (TATA box-binding protein-associated factor RNA polymerase I subunit B)
- tut-2 (Cytoplasmic tRNA 2-thiolation protein 2)
- rpc-1 (DNA-directed RNA polymerase subunit)
- hpr-17 (uncharacterized protein)
- metl-1 (tRNA (guanine-N(7)-)-methyltransferase)
- chl-1 (ATP-dependent DNA helicase chl-1)
- F52C6.3 (Ubiquitin-like domain-containing protein)
- C17G10.1 (uS12 prolyl 3-hydroxylase)
- parg-1 (Poly(ADP-ribose) glycohydrolase 1;poly(ADP-ribose) glycohydrolase)
- inx-22 (Innexin)
- vps-51 (Vacuolar protein sorting-associated protein 51 homolog)
- wago-1 (Argonaute protein wago-1)
- taf-6.1 (TAF (TBP-associated transcription factor) family;TAF6 C-terminal HEAT repeat domain-containing protein;Transcription initiation factor TFIID subunit 6)
- npp-10 (Nuclear pore complex protein Nup98)
- dxbp-1 (DNA/RNA-binding protein Kin17 WH-like domain-containing protein)
- scc-1 (Sister chromatid cohesion protein 1)
- toe-1 (HEAT repeat-containing protein 1 homolog)
- cec-10 (Chromo domain-containing protein)
- nol-9 (Polynucleotide 5'-hydroxyl-kinase nol-9)
- vps-16 (Vacuolar protein sorting-associated protein 16 homolog)
- ddx-35 (putative ATP-dependent RNA helicase DHX35 homolog)
- xpb-1 (General transcription and DNA repair factor IIH helicase/translocase subunit XPB)
- cep-1 (Transcription factor cep-1)
- msh-6 (DNA mismatch repair protein)
- ruvb-2 (RuvB-like 2)
- cogc-2 (Conserved oligomeric Golgi complex subunit 2)
- Y41C4A.9 (Digestive organ expansion factor homolog)
- fntb-1 (Protein farnesyltransferase subunit beta)
- dog-1 (Helicase ATP-binding domain-containing protein)
- ipla-3 (Phospholipase A(2);phospholipase A2)
- mcm-10 (Protein MCM10 homolog)
- hda-6 (Histone deacetylase 6;UBP-type domain-containing protein;histone deacetylase)
- pold-1 (DNA polymerase delta catalytic subunit)
- Y53C12B.1 (U3 small nucleolar RNA-associated protein 13 C-terminal domain-containing protein)
- ari-1.4 (Ariadne domain-containing protein;RBR-type E3 ubiquitin transferase)
- F55A11.4 (EF-hand domain-containing protein)
- athp-2 (Bromodomain adjacent to zinc finger domain protein 1A)
- apc-1 (Anaphase-promoting complex subunit 1)
- icp-1 (Inner centromere protein ARK-binding domain-containing protein)
- glp-1 (glp-1/Notch intracellular domain)
- rde-4 (DRBM domain-containing protein)
- glh-3 (ATP-dependent RNA helicase glh-3)
- pash-1 (DRBM domain-containing protein)
- cku-70 (Ku domain-containing protein)

Gene list: pseudouridine synthase activity (GO:0009982)
